Organism: Homo sapiens
Source: Enrichr library Reactome 2022
Set type: genes taking part in a curated pathway
Resource: https://reactome.org/download-data

Genes (16):
PLXNA4, VPS72, ARHGEF7, FES, HSP90AA1, RNASE1, LIMK1, SEMA3A, HSP90AB1, PKN2, PLXNA3, FYN, NRP1, PKN1, PLXNA2, PLXNA1

Set: Sema3A PAK Dependent Axon Repulsion R-HSA-399954
